Organism: Homo sapiens
Source: Harmonizome dataset HPO Gene-Disease Associations
Set type: phenotype
Association: gene-phenotype associations by mapping disease genes to disease phenotypes
Measurement: association by data aggregation

Genes (10):
NLRP1 TRPV3 POMP CYP4F22 NIPAL4 NSDHL CLDN1 IL36RN RHBDF2 MBTPS2

Set: parakeratosis
Abnormal formation of the keratinocytes of the epidermis characterized by persistence of nuclei, incomplete formation of keratin, and moistness and swelling of the keratinocytes. (Human Phenotype Ontology, HP_0001036)
Link: http://compbio.charite.de/hpoweb/showterm?id=HP:0001036
